negative regulation of cell-cell adhesion mediated by cadherin
Bos taurus, Gene Ontology annotations

Any process that stops, prevents, or reduces the frequency, rate or extent of cell-cell adhesion mediated by cadherin.

Identifier: GO:2000048
Parent terms: is a negative regulation of cell-cell adhesion; is a regulation of cell-cell adhesion mediated by cadherin
Regulates: negatively regulates cell-cell adhesion mediated by cadherin
Aspect: biological process
Evidence codes: IEA electronic annotation; ISS sequence or structural similarity

Genes annotated directly (1):
- TGFB1 (transforming growth factor beta 1): involved in, IEA; ISS

Genes annotated directly: involved in, IEA (6):
- EPCAM (epithelial cell adhesion molecule)
- BMP6 (bone morphogenetic protein 6)
- NOTCH4 (notch receptor 4)
- PPM1F (protein phosphatase, Mg2+/Mn2+ dependent 1F)
- NOTCH1 (notch receptor 1)
- MAD2L2 (mitotic arrest deficient 2 like 2)
